Gene list: long-term memory
Species: Homo sapiens
Database: Harmonizome dataset GO Biological Process Annotations 2025
Description: The memory process that deals with the storage, retrieval and modification of information a long time (typically weeks, months or years) after receiving that information. This type of memory is typically dependent on gene transcription regulated by second messenger activation. (Gene Ontology, GO_0007616)
Link: http://amigo.geneontology.org/amigo/term/GO:0007616
Set type: biological process
Association: gene-biological process associations from curated gene annotations
Measurement: association by literature curation

Genes (22):
- ACSS2 (acyl-CoA synthetase short chain family member 2)
- APOE (apolipoprotein E)
- ARC (activity regulated cytoskeleton associated protein)
- CALB1 (calbindin 1)
- CAMK2N1 (calcium/calmodulin dependent protein kinase II inhibitor 1)
- CAMK4 (calcium/calmodulin dependent protein kinase IV)
- CPEB3 (cytoplasmic polyadenylation element binding protein 3)
- EIF2AK4 (eukaryotic translation initiation factor 2 alpha kinase 4)
- KAT2A (lysine acetyltransferase 2A)
- LDLR (low density lipoprotein receptor)
- LRRN4 (leucine rich repeat neuronal 4)
- NFATC4 (nuclear factor of activated T cells 4)
- NPAS4 (neuronal PAS domain protein 4)
- NTF4 (neurotrophin 4)
- PJA2 (praja ring finger ubiquitin ligase 2)
- PRNP (prion protein (Kanno blood group))
- RASGRF1 (Ras protein specific guanine nucleotide releasing factor 1)
- RELN (reelin)
- RGS14 (regulator of G protein signaling 14)
- SGK1 (serum/glucocorticoid regulated kinase 1)
- SHANK1 (SH3 and multiple ankyrin repeat domains 1)
- SLC2A4 (solute carrier family 2 member 4)
